Abnormal elasticity of skin
Homo sapiens, Human Phenotype Ontology gene annotations

Any abnormal increase or reduction in skin elasticity.

Identifier: HP:0010647
Parent terms: is a Abnormal skin morphology
Child terms with annotated genes: Soft skin (51); Abnormally lax or hyperextensible skin (188); Lack of skin elasticity (62)

Genes with this phenotype in their diseases (1):
- TRIP4 (thyroid hormone receptor interactor 4): Congenital muscular dystrophy-respiratory failure-skin abnormalities-joint hyperlaxity syndrome (ORPHA:486815, frequent)

Further genes annotated to more specific terms (251):
AARS1, ABCA12, ABCC6, ABL1, ACD, ADAMTS2, ADAMTSL2, AEBP1, AHDC1, AIP, AKT3, ALDH18A1, ALG12, ALG8, ALOX12B, ALOXE3, ANTXR1, ARMC5, ASPRV1, ASXL1, ATP6AP1, ATP6AP2, ATP6V0A2, ATP6V1A, ATP6V1B2,
ATP6V1E1, ATP7A, ATRX, B3GALT6, B3GAT3, B4GALT1, B4GALT7, BAZ1B, BCL11B, BGN, BRAF, BUD13, BUD23, C1R, C1S, CD96, CDH23, CDK13, CDKN2A, CEP55, CFTR, CHD8, CHST14, CHST3, CILK1,
CLIP2, COG7, COL12A1, COL1A1, COL1A2, COL3A1, COL5A1, COL5A2, COPB1, CSPP1, CSTA, CTNNB1, CUL4B, CYP4F22, DKC1, DLG4, DLK1, DNAJC30, DSE, EBP, EDA, EFEMP1, EFEMP2, EHMT1, EIF4H,
ELN, EMILIN1, ENPP1, EXT1, EZH2, FBLN5, FBN1, FBXO11, FEM1B, FGD1, FGF20, FGFR2, FGFR3, FIG4, FKBP14, FKBP6, FLNA, FOXC1, GBA1, GGCX, GNAS, GNB2, GORAB, GPX4, GSN,
GTF2I, GTF2IRD1, GTF2IRD2, GTPBP2, H1-4, H4C5, HPGD, HRAS, IARS1, IFT140, IFT43, INPPL1, INSR, IPO8, KCNH1, KCNN3, KDM1A, KDM6B, KIAA0586, KIF22, KMT2C, KRAS, LIMK1, LIPN, LMNA,
LOX, LSS, LTBP1, LTBP4, LZTR1, MAN1B1, MAN2B1, MAP2K1, MAP2K2, MAP3K7, MAPRE2, MED16, MEG3, MEGF8, METTL27, MGP, MICU1, MLXIPL, MRAS, MRPS16, MRPS22, MTAP, NAA10, NBAS, NCF1,
NDUFB10, NDUFB11, NIPAL4, NPR2, NR3C1, NSD1, OTUD5, PARN, PAX2, PDE11A, PDGFRB, PEX1, PIGA, PIGQ, PIK3R1, PITX2, PLOD1, POLD1, PPP2R5C, PRDM5, PRKAR1A, PRMT7, PSMD12, PTBP1, PTDSS1,
PTEN, PTPN11, PUF60, PYCR1, RAD21, RAF1, RFC2, RIN2, RIT1, RMP64, RNU5B-1, RPS6KA3, RTEL1, RTL1, SDR9C7, SEPTIN9, SH3PXD2B, SHOC2, SKI, SLC25A24, SLC26A2, SLC2A10, SLC39A13, SLC6A8, SLC7A7,
SMAD2, SMAD3, SMARCA2, SMARCAD1, SMARCD2, SON, SPARC, SPEN, SPINT2, SRD5A3, STX1A, SULT2B1, SUZ12, TBL1XR1, TBL2, TBX15, TERC, TERT, TGFB2, TGFB3, TGFBR1, TGFBR2, TGM1, TGM5, TINF2,
TMEM270, TNXB, TP53, TRAF7, TRPS1, TUBB, TWIST2, USP48, USP8, VAC14, VIPAS39, VKORC1, VPS33B, VPS37D, WDR19, WDR35, WDR37, WDR81, WLS, WRN, XYLT1, XYLT2, YY1, ZMPSTE24, ZNF469,
ZNRF3
